lower jaw molar mesenchyme
Mus musculus, Alliance of Genome Resources curated wild-type expression

Identifier: EMAPA:17923
Parent terms: is a lower jaw tooth mesenchyme; is a molar mesenchyme; part of lower jaw molar
Child terms with annotated genes: lower jaw molar dental papilla (83)
Aspect: anatomical structure

Genes expressed here (126):
- Nanog (Nanog homeobox): (TS23, immunohistochemistry) PMID:30654938
- Prrx2 (paired related homeobox 2): (TS21, RNA in situ) PMID:9403116
- Pgk1 (phosphoglycerate kinase 1): (TS26, RNA in situ) PMID:18228199
- Spp1 (secreted phosphoprotein 1): (TS21, immunohistochemistry) PMID:30837894; (TS22, immunohistochemistry) PMID:30837894; 1 more
- Map1lc3a (microtubule-associated protein 1 light chain 3 alpha): (TS21, immunohistochemistry) PMID:23052835
- Egr1 (early growth response 1): (TS26, RNA in situ) PMID:1489725; (TS21, RNA in situ) PMID:1489725; 3 more
- Bgn (biglycan): (TS26, immunohistochemistry) PMID:28824450
- Pdlim7 (PDZ and LIM domain 7): (TS26, immunohistochemistry) PMID:20706776
- Bmpr1a (bone morphogenetic protein receptor, type 1A): (TS23, immunohistochemistry) PMID:16432712; (TS22, immunohistochemistry) PMID:16432712; 1 more
- Hmga2 (high mobility group AT-hook 2): (TS22, immunohistochemistry) PMID:30654938; (TS23, immunohistochemistry) PMID:30654938; 3 more
- Col12a1 (collagen, type XII, alpha 1): (TS26, immunohistochemistry) PMID:28824450
- Tgfb2 (transforming growth factor, beta 2): (TS21, immunohistochemistry) PMID:19109099; (TS23, immunohistochemistry) PMID:19109099; 2 more
- Lin28a (lin-28 homolog A): (TS21, immunohistochemistry) PMID:28683410
- Alcam (activated leukocyte cell adhesion molecule): (TS26, RNA in situ) PMID:12799069; (TS21, RNA in situ) PMID:12799069; 2 more
- Bglap2 (bone gamma-carboxyglutamate protein 2): (TS22, immunohistochemistry) PMID:30837894; (TS23, immunohistochemistry) PMID:30837894; 1 more
- Wnt10b (WNT family member 10B): (TS23, immunohistochemistry) PMID:14688221; (TS21, immunohistochemistry) PMID:14688221; 2 more
- Becn1 (beclin 1, autophagy related): (TS21, immunohistochemistry) PMID:23793984
- Col1a1 (collagen, type I, alpha 1): (TS21, immunohistochemistry) PMID:42239665; (TS22, immunohistochemistry) PMID:42239665
- Dspp (dentin sialophosphoprotein): (TS27, RNA in situ) PMID:22351753; (TS26, RNA in situ) PMID:19783797; 1 more
- Tmsb10 (thymosin beta 10): (TS22, RNA in situ) PMID:24623079
- Tjp1 (tight junction protein 1): (TS25, immunohistochemistry) PMID:12507281
- mt-Atp6 (ATP synthase 6, mitochondrial): (TS21, RNA in situ) PMID:21213027
- Mcam (melanoma cell adhesion molecule): (TS22, immunohistochemistry) PMID:23319349; (TS26, immunohistochemistry) PMID:23319349; 2 more
- Ntn1 (netrin 1): (TS26, RNA in situ) PMID:12889066
- Barx1 (BarH-like homeobox 1): (TS26, RNA in situ) PMID:18082678
- Slc2a1 (solute carrier family 2 (facilitated glucose transporter), member 1): (TS21, immunohistochemistry) PMID:22226978
- Bsg (basigin): (TS21, immunohistochemistry) PMID:27075451
- Vsnl1 (visinin-like 1): (TS23, immunohistochemistry) PMID:22138150
- Dact1 (dishevelled-binding antagonist of beta-catenin 1): (TS21, RNA in situ) PMID:20170752
- Cldn5 (claudin 5): (TS22, RNA in situ) PMID:17075866
- Prkar1a (protein kinase, cAMP dependent regulatory, type I, alpha): (TS21, RNA in situ) PMID:24755349
- Dlx5 (distal-less homeobox 5): (TS24, RNA in situ) PMID:14654219; (TS21, RNA in situ) PMID:14654219; 1 more
- Foxb1 (forkhead box B1): (TS26, RNA in situ) PMID:22639370; (TS24, RNA in situ) PMID:22639370
- Lef1 (lymphoid enhancer binding factor 1): (TS21, RNA in situ) PMID:8898217; (TS21, RNA in situ) PMID:15136142; 3 more
- Msx2 (msh homeobox 2): (TS26, RNA in situ) PMID:8101167; (TS24, RNA in situ) PMID:8101167; 1 more
- Emx2 (empty spiracles homeobox 2): (TS24, RNA in situ) PMID:22639370
- Sdc1 (syndecan 1): (TS21, immunohistochemistry) PMID:8898217; (TS21, RNA in situ) PMID:8898217; 2 more
- Thy1 (thymus cell antigen 1, theta): (TS22, immunohistochemistry) PMID:23319349; (TS28, immunohistochemistry) PMID:23319349; 2 more
- Col14a1 (collagen, type XIV, alpha 1): (TS26, immunohistochemistry) PMID:28824450
- Reln (reelin): (TS21, RNA in situ) PMID:11472853
- Rab23 (RAB23, member RAS oncogene family): (TS21, RNA in situ) PMID:15721142
- Tuft1 (tuftelin 1): (TS26, immunohistochemistry) PMID:9199671
- Zeb1 (zinc finger E-box binding homeobox 1): (TS24, immunohistochemistry) PMID:33419386; (TS22, immunohistochemistry) PMID:33419386
- Sost (sclerostin): (TS21, RNA in situ) PMID:38274045; (TS23, immunohistochemistry) PMID:30837894
- Mki67 (antigen identified by monoclonal antibody Ki 67): (TS22, immunohistochemistry) PMID:22542602; (TS23, immunohistochemistry) PMID:22542602
- Runx3 (runt related transcription factor 3): (TS22, RNA in situ) PMID:15136142; (TS21, RNA in situ) PMID:15136142
- Sema3b (sema domain, immunoglobulin domain (Ig), short basic domain, secreted, (semaphorin) 3B): (TS22, RNA in situ) PMID:40102700
- Ly6a (lymphocyte antigen 6 family member A): (TS28, immunohistochemistry) PMID:23319349; (TS22, immunohistochemistry) PMID:23319349; 1 more
- Ibsp (integrin binding sialoprotein): (TS24, RNA in situ) PMID:15261838; (TS25, RNA in situ) PMID:15261838; 1 more
- Dab1 (disabled 1): (TS21, RNA in situ) PMID:11472853
- Ntn3 (netrin 3): (TS21, RNA in situ) PMID:12889066; (TS22, RNA in situ) PMID:12889066
- Gtf2i (general transcription factor II I): (TS21, RNA in situ) PMID:17823943; (TS22, RNA in situ) PMID:17823943
- Chrd (chordin): (TS22, RNA in situ) PMID:22302143; (TS21, RNA in situ) PMID:22302143
- Bmp4 (bone morphogenetic protein 4): (TS22, immunohistochemistry) PMID:14688221; (TS23, immunohistochemistry) PMID:14688221; 14 more
- Bmpr1b (bone morphogenetic protein receptor, type 1B): (TS21, RNA in situ) PMID:21034733; (TS21, immunohistochemistry) PMID:16432712
- Mcm5 (minichromosome maintenance complex component 5): (TS24, RNA in situ) PMID:22639370
- Pianp (PILR alpha associated neural protein): (TS21, RNA in situ) PMID:40102700
- Cdk4 (cyclin dependent kinase 4): (TS21, immunohistochemistry) PMID:32873389; (TS22, immunohistochemistry) PMID:32873389; 2 more
- Kdr (kinase insert domain protein receptor): (TS21, immunohistochemistry) PMID:30793310; (TS22, immunohistochemistry) PMID:30793310
- Axin2 (axin 2): (TS27, RNA in situ) PMID:22351753
- Dlx2 (distal-less homeobox 2): (TS21, RNA in situ) PMID:7893603; (TS21, RNA in situ) PMID:9753686
- Gli1 (GLI-Kruppel family member GLI1): (TS21, RNA in situ) PMID:10340755; (TS23, RNA in situ) PMID:34353359
- Ptch1 (patched 1): (TS21, RNA in situ) PMID:15721142; (TS21, RNA in situ) PMID:10340755; 1 more
- Prrx1 (paired related homeobox 1): (TS24, immunohistochemistry) PMID:11747080
- Pax9 (paired box 9): (TS21, RNA in situ) PMID:15136142; (TS21, RNA in situ) PMID:9244299; 1 more
- Tead1 (TEA domain family member 1): (TS25, immunohistochemistry) PMID:33984529; (TS22, immunohistochemistry) PMID:33984529; 1 more
- Sdc4 (syndecan 4): (TS21, RNA in situ) PMID:32220631
- Btrc (beta-transducin repeat containing protein): (TS21, RNA in situ) PMID:15721142
- Hhip (Hedgehog-interacting protein): (TS23, RNA in situ) PMID:34353359
- Cldn11 (claudin 11): (TS22, RNA in situ) PMID:17075866; (TS21, RNA in situ) PMID:17075866
- Grem1 (gremlin 1, DAN family BMP antagonist): (TS22, RNA in situ) PMID:22302143
- Sema3a (sema domain, immunoglobulin domain (Ig), short basic domain, secreted, (semaphorin) 3A): (TS21, RNA in situ) PMID:15604101; (TS27, RNA in situ) PMID:15604101; 1 more
- Pcna (proliferating cell nuclear antigen): (TS23, immunohistochemistry) PMID:22542602; (TS22, immunohistochemistry) PMID:22542602
- Hnrnpr (heterogeneous nuclear ribonucleoprotein R): (TS26, RNA in situ) PMID:22639370; (TS24, RNA in situ) PMID:22639370
- Brd9 (bromodomain containing 9): (TS22, immunohistochemistry) PMID:42560112
- Tor1aip2 (torsin A interacting protein 2): (TS22, RNA in situ) PMID:20623326
- Dnaja1 (DnaJ heat shock protein family (Hsp40) member A1): (TS21, RNA in situ) PMID:12495215; (TS22, RNA in situ) PMID:12495215
- Gapdh (glyceraldehyde-3-phosphate dehydrogenase): (TS25, RNA in situ) PMID:18228199
- Cnbp (cellular nucleic acid binding protein): (TS22, RNA in situ) PMID:22639370; (TS24, RNA in situ) PMID:22639370
- Cpne7 (copine VII): (TS26, immunohistochemistry) PMID:30863901; (TS26, RNA in situ) PMID:30863901
- Dkk2 (dickkopf WNT signaling pathway inhibitor 2): (TS22, RNA in situ) PMID:35114852; (TS21, RNA in situ) PMID:35114852
- Acta2 (actin alpha 2, smooth muscle, aorta): (TS28, immunohistochemistry) PMID:23319349
- Msx1 (msh homeobox 1): (TS27, RNA in situ) PMID:12397375; (TS24, RNA in situ) PMID:14654219; 5 more
- Snai1 (snail family zinc finger 1): (TS21, RNA in situ) PMID:1295727
- Nt5e (5' nucleotidase, ecto): (TS26, immunohistochemistry) PMID:23319349; (TS28, immunohistochemistry) PMID:23319349; 1 more
- Bmp2 (bone morphogenetic protein 2): (TS22, immunohistochemistry) PMID:14688221; (TS25, immunohistochemistry) PMID:14688221; 2 more
- Fgf4 (fibroblast growth factor 4): (TS22, immunohistochemistry) PMID:14688221; (TS23, immunohistochemistry) PMID:14688221; 2 more
- Hif1a (hypoxia inducible factor 1, alpha subunit): (TS22, immunohistochemistry) PMID:35912776; (TS21, immunohistochemistry) PMID:35912776
- Mmp9 (matrix metallopeptidase 9): (TS22, RNA in situ) PMID:9108368
- Mdk (midkine): (TS21, immunohistochemistry) PMID:7698992; (TS26, RNA in situ) PMID:7698992; 4 more
- Cd34 (CD34 antigen): (TS22, immunohistochemistry) PMID:23319349; (TS28, immunohistochemistry) PMID:23319349; 2 more
- Satb2 (special AT-rich sequence binding protein 2): (TS21, immunohistochemistry) PMID:32873389; (TS22, immunohistochemistry) PMID:32873389
- Hsp90aa1 (heat shock protein 90, alpha (cytosolic), class A member 1): (TS21, RNA in situ) PMID:12495215; (TS22, RNA in situ) PMID:12495215
- Sdc3 (syndecan 3): (TS21, immunohistochemistry) PMID:32220631
- Tnc (tenascin C): (TS21, immunohistochemistry) PMID:8898217
- Hnrnpab (heterogeneous nuclear ribonucleoprotein A/B): (TS22, RNA in situ) PMID:22639370; (TS24, RNA in situ) PMID:22639370; 1 more
- Pcdhga12 (protocadherin gamma subfamily A, 12): (TS21, RNA in situ) PMID:11472853
- Pdgfa (platelet derived growth factor, alpha): (TS24, RT-PCR) PMID:8901196; (TS26, RT-PCR) PMID:8901196; 2 more
- Hoxb6 (homeobox B6): (TS26, RNA in situ) PMID:22639370; (TS24, RNA in situ) PMID:22639370
- Itgb5 (integrin beta 5): (TS22, RNA in situ) PMID:7848840
- Epas1 (endothelial PAS domain protein 1): (TS21, immunohistochemistry) PMID:35912776; (TS22, immunohistochemistry) PMID:35912776
- Tbx2 (T-box 2): (TS22, immunohistochemistry) PMID:23720046; (TS21, immunohistochemistry) PMID:23720046; 1 more
- Klf4 (Kruppel-like transcription factor 4 (gut)): (TS22, immunohistochemistry) PMID:42560112
- Eaf2 (ELL associated factor 2): (TS21, RNA in situ) PMID:14517999
- Tfap2b (transcription factor AP-2 beta): (TS21, RNA in situ) PMID:22639370; (TS25, RNA in situ) PMID:33460639; 1 more
- Fgf3 (fibroblast growth factor 3): (TS21, RNA in situ) PMID:9753686
- Hspa8 (heat shock protein family A (Hsp70) member 8): (TS21, RNA in situ) PMID:12495215; (TS22, RNA in situ) PMID:12495215
- Dlx3 (distal-less homeobox 3): (TS21, RNA in situ) PMID:7893603
- Sdc2 (syndecan 2): (TS21, immunohistochemistry) PMID:32220631
- Nes (nestin): (TS28, immunohistochemistry) PMID:23319349
- Mcm7 (minichromosome maintenance complex component 7): (TS22, RNA in situ) PMID:22639370; (TS24, RNA in situ) PMID:22639370
- Pecam1 (platelet/endothelial cell adhesion molecule 1): (TS27, immunohistochemistry) PMID:23319349; (TS22, immunohistochemistry) PMID:23319349; 2 more
- Set (SET nuclear proto-oncogene): (TS21, RNA in situ) PMID:11931383; (TS22, RNA in situ) PMID:11931383
- Ehmt2 (euchromatic histone lysine N-methyltransferase 2): (TS24, RNA in situ) PMID:22639370; (TS22, RNA in situ) PMID:22639370
- Ptprc (protein tyrosine phosphatase receptor type C): (TS26, immunohistochemistry) PMID:23319349; (TS28, immunohistochemistry) PMID:23319349; 2 more
- Dlx1 (distal-less homeobox 1): (TS21, RNA in situ) PMID:9753686
- Wnt10a (WNT family member 10A): (TS23, RNA in situ) PMID:38274045
- Apcdd1 (adenomatosis polyposis coli down-regulated 1): (TS21, RNA in situ) PMID:26170146
- Postn (periostin, osteoblast specific factor): (TS27, RNA in situ) PMID:15042709; (TS25, immunohistochemistry) PMID:15386274
- Etv5 (ets variant 5): (TS24, RNA in situ) PMID:22639370; (TS26, RNA in situ) PMID:22639370; 1 more
- Tgfbr2 (transforming growth factor, beta receptor II): (TS24, RNA in situ) PMID:17449229
- Slc2a2 (solute carrier family 2 (facilitated glucose transporter), member 2): (TS22, immunohistochemistry) PMID:22226978; (TS26, immunohistochemistry) PMID:22226978; 2 more
- Dact3 (dishevelled-binding antagonist of beta-catenin 3): (TS21, RNA in situ) PMID:20170752
- Bmpr2 (bone morphogenetic protein receptor type 2): (TS22, immunohistochemistry) PMID:16432712; (TS23, immunohistochemistry) PMID:16432712; 2 more
- Runx2 (runt related transcription factor 2): (TS24, immunohistochemistry) PMID:33419386; (TS22, RNA in situ) PMID:14654219; 5 more
- Bglap (bone gamma carboxyglutamate protein): (TS22, immunohistochemistry) PMID:30837894; (TS23, immunohistochemistry) PMID:30837894; 1 more

Further genes annotated to more specific terms (32):
Casp3 Cdc50b Crabp1 Crabp2 Creb3l1 Ctnnb1 Dkk1 Dlx4 Dmp1 Egfr Eif3i Erbb2 Fam20c Fgf10 Lhx8 Mir143 Mir145a Mir875 Nucleolin Pdgfb Pdgfra Pdgfrb Prnp Rbp1 Rpl21
Sack1h Slc26a2 Smoc2 Traf1 Traf4 Traf6 Zfp354c
